decreased distortion product otoacoustic emission amplitude
Mus musculus, Mouse Genome Informatics, Mammalian Phenotype annotations of single-gene genotypes

reduction in the size (height or maximum displacement) of the sound wave produced by the cochlea in response to stimulation with 2 simultaneous tones of different frequencies

Identifier: MP:0014409
Synonyms: reduced DPOAE amplitude
Parent terms: is a abnormal distortion product otoacoustic emission amplitude

Genes whose perturbation gives this phenotype (9):
- Fscn2 (fascin actin-bundling protein 2): Fscn2<em1Fhan>/Fscn2<em1Fhan> PMID:30082328
- Ercc6 (excision repair cross-complementing rodent repair deficiency, complementation group 6): Ercc6<tm1Gvh>/Ercc6<tm1Gvh> PMID:25762674
- Atp2b2 (ATPase, Ca++ transporting, plasma membrane 2): Atp2b2<dfw>/Atp2b2<+> PMID:11124466
- Psap (prosaposin): Psap<tm1Suz>/Psap<tm1Suz> PMID:17167097
- Tshr (thyroid stimulating hormone receptor): Tshr<hyt>/Tshr<hyt> PMID:10575115
- Ercc8 (excision repaiross-complementing rodent repair deficiency, complementation group 8): Ercc8<tm1Jhjh>/Ercc8<tm1Jhjh> PMID:25762674
- Ror1 (receptor tyrosine kinase-like orphan receptor 1): Ror1<tm1Ymi>/Ror1<tm1Ymi> PMID:27162350
- Ceacam16 (CEA cell adhesion molecule 16): Ceacam16<tm1Wzm>/Ceacam16<tm1Wzm> PMID:22544735
- Tecta (tectorin alpha): Tecta<tm1Gpr>/Tecta<tm1Gpr> PMID:14523068
